# ribosome assembly

Organism: Saccharomyces cerevisiae S288C
Source: Gene Ontology annotations
Aspect: biological process
Evidence codes: IEA electronic annotation; IMP mutant phenotype; IPI physical interaction

The aggregation, arrangement and bonding together of the mature ribosome and of its subunits.

Genes annotated directly (6):
- FUN12 (translation initiation factor eIF5B): involved in, IMP PMID:22770215
- NAP1 (histone chaperone NAP1): involved in, IPI with RPS6A PMID:31062022
- NIP7 (ribosome biosynthesis protein NIP7): involved in, IEA
- PNO1 (Pno1p): involved in, IMP PMID:18755838
- RPS26A (40S ribosomal protein eS26 RPS26A): involved in, IMP PMID:27303706
- RPS26B (40S ribosomal protein eS26 RPS26B): involved in, IMP PMID:27303706

Further genes annotated to more specific terms (90):
RSA3, RPS11A, RPL5, RPS31, CKA1, RPS28B, ETS1-1, NOP14, MRH4, SNI445, MTG2, RRP7, RPF2, RIA1, RPL14B, RPS11B, IPI1, RSM22, SDO1, RPL40A, RPS0B, RPL12A, RPS14B, TIF5, ESF2,
RLP24, RPL6B, RSA4, RRP5, RPS27A, RPS0A, RPL11B, RPL12B, MRPL4, RPL25, RPL6A, LSG1, RSA1, RPL40B, RPL15A, SSF1, SPB4, DBP10, CKB2, RIX1, MRD1, NOG1, RPS14A, RPS28A, CKA2,
PWP2, RPL10, SQT1, YVH1, RRG9, RPL36B, RPP0, REA1, MRM2, UTP22, MAM33, NOC4, RPS27B, NSR1, MRT4, RPL15B, HPM1, REX4, NOP2, POL5, NOP53, MAK11, TIF6, SSF2, DRS1,
NCL1, RPL3, RPL33A, RPL11A, MAK21, RPS12, RPL36A, MTG1, CKB1, RPL14A, ETS1-2, SOV1, QRI5, BRX1, IPI3

Identifier: GO:0042255
Parent terms: is a membraneless organelle assembly; part of ribosome biogenesis
Child terms with annotated genes: ribosomal large subunit assembly (56); ribosomal small subunit assembly (25); cytosolic ribosome assembly (15); mitochondrial ribosome assembly (10)
